# Ipratropium bromide

Organism: Homo sapiens
Source: Harmonizome dataset DrugBank Drug Targets
Set type: drug
Association: protein-drug associations by manual literature curation
Measurement: association by literature curation

The anhydrous form of the bromide salt of ipratropium. An anticholinergic drug, ipratropium bromide blocks the muscarinic cholinergic receptors in the smooth muscles of the bronchi in the lungs. This opens the bronchi, so providing relief in chronic obstructive pulmonary disease and acute asthma. (Chemical Entities of Biological Interest Ontology, CHEBI_46659)

Genes (7):
CHRM1, CHRM2, CHRM3, CYP2D6, CYP3A4, SLC22A4, SLC22A5

Link: http://www.drugbank.ca/drugs/DB00332
